Curated Gene Ontology annotations of one organism
Evidence codes: ISS sequence or structural similarity

GTPase activity (molecular function, GO:0003924)
- ARF1 (ADP-ribosylation factor 1): enables, ISS

Organism: Salix bakko
